Set: PI(18:1(11Z)/20:4(8Z,11Z,14Z,17Z))
Species: Homo sapiens
Database: Harmonizome dataset HMDB Metabolites of Enzymes
Link: http://www.hmdb.ca/metabolites/HMDB09833
Set type: metabolite
Association: protein-metabolite associations by manual literature curation
Measurement: association by literature curation

Genes (80):
ACAP1, ASAP1, ATP10A, ATP10B, ATP10D, ATP11A, ATP11B, ATP11C, ATP8A1, ATP8A2, ATP8B1, ATP8B2, ATP8B3, ATP8B4, ATP9A, CAVIN2, INPP5D, INPPL1, PIGA, PIGB, PIGC, PIGF, PIGG, PIGH, PIGL,
PIGM, PIGN, PIGO, PIGQ, PIGS, PIGT, PIGU, PIGV, PIGW, PIGX, PIGY, PIGZ, PIK3C3, PIK3CA, PIK3CB, PIK3CD, PIK3CG, PIP4P1, PIP4P2, PISD, PITPNA, PITPNB, PITPNC1, PITPNM1, PITPNM2,
PITPNM3, PLA1A, PLCB1, PLCB2, PLCB3, PLCB4, PLCD1, PLCD3, PLCD4, PLCE1, PLCG1, PLCG2, PLCH1, PLCH2, PLCXD1, PLCXD2, PLCXD3, PLCZ1, PLEKHA8, PLSCR1, PLSCR2, PLSCR3, PLSCR4, PLSCR5, PLTP,
PREX1, PTDSS1, PTDSS2, PTEN, TPTE2
